endoplasmic reticulum-plasma membrane contact site
Bos taurus, Gene Ontology annotations

A contact site between the endoplasmic reticulum membrane and the plasma membrane, structured by bridging complexes.

Identifier: GO:0140268
Synonyms: endoplasmic reticulum-plasma membrane contact junction; EPCS; ER-plasma membrane contact site; ER-PM contact site
Parent terms: is a organelle membrane contact site
Aspect: cellular component
Evidence codes: IEA electronic annotation; ISS sequence or structural similarity

Genes annotated directly (7):
- SARAF (store-operated calcium entry associated regulatory factor): located in, ISS
- OSBPL5 (oxysterol binding protein like 5): located in, IEA
- LTAP1 (lipid transport auxiliary protein 1): located in, IEA; ISS
- ESYT3 (extended synaptotagmin 3): located in, IEA
- OSBPL3 (oxysterol binding protein like 3): is active in, IEA
- SACM1L (SAC1 like phosphatidylinositide phosphatase): located in, ISS; IEA
- GRAMD1C (GRAM domain containing 1C): located in, IEA
